microRNA set: Snn
Species: Mus musculus
Database: miEAA, NPInter mature

microRNAs (16):
mmu-miR-181a-5p, mmu-miR-181b-5p, mmu-miR-181c-5p, mmu-miR-181d-5p, mmu-miR-199a-3p, mmu-miR-199b-3p, mmu-miR-24-1-5p, mmu-miR-26a-5p, mmu-miR-26b-3p, mmu-miR-484, mmu-miR-5124b, mmu-miR-543-3p, mmu-miR-6361, mmu-miR-6369, mmu-miR-6410, mmu-miR-6413
